decreased oocyte number
Mus musculus (genes given as human orthologs), Harmonizome dataset MPO Gene-Phenotype Associations

reduced numbers of germ cells in the female (Mammalian Phenotype Ontology, MP_0005431)

Link: http://www.informatics.jax.org/searches/Phat.cgi?id=MP:0005431
Set type: phenotype
Association: gene-phenotype associations from phenotyping studies of knockout mice
Measurement: association by various assays depending on phenotype

Genes (60):
LIN28A RANBP9 HSF2 CCNB1IP1 IRS2 ZFX MCM8 USP1 SUN1 CDK5RAP2 NBN TERB1 CDK2 NOBOX MSH5 IMMP2L ATM MCM9 SMARCAD1 FSHR FANCC FOXC1 LHB TP73 REC8
ADRM1 BMP15 DND1 KIT RAD21L1 YBX2 LEPR STAG3 FIGLA ZC3HC1 TET1 DMC1 WNT4 MAD2L2 SLX4 EXO1 TRIP13 PRDM1 PEPD SPATA22 WDR48 RSPO1 UBE3A PABPC1L PRDM9
CCDC169-SOHLH2 KITLG STRA8 UBB PEG3 TEX12 MEIOB BCL2 ATR SPO11
